Organism: Mus musculus
Source: Gene Ontology annotations
Aspect: biological process
Evidence codes: IDA direct assay; IEA electronic annotation; IGI genetic interaction; IMP mutant phenotype; ISO sequence orthology

Genes annotated directly (16):
- Brinp1 (bone morphogenic protein/retinoic acid inducible neural specific 1): acts upstream of or within, IMP PMID:27042284
- Crebrf (CREB3 regulatory factor): acts upstream of or within, IGI with Nr3c1 PMID:23071095; IGI with Prl PMID:23071095; IMP PMID:23071095
- Crhbp (corticotropin releasing hormone binding protein): involved in, ISO
- Dbh (dopamine beta hydroxylase): acts upstream of or within, IMP PMID:9393852
- Drd1 (dopamine receptor D1): acts upstream of or within, IMP PMID:17360497; IMP PMID:7809078
- Fev (FEV transcription factor, ETS family member): acts upstream of or within, IMP PMID:19160496
- Gnaq (guanine nucleotide binding protein, alpha q polypeptide): acts upstream of or within, IMP PMID:15340067
- Hcn1 (hyperpolarization activated cyclic nucleotide gated potassium channel 1): involved in, IEA
- Kalrn (kalirin, RhoGEF kinase): acts upstream of or within, IMP PMID:23116210
- Mbd2 (methyl-CpG binding domain protein 2): acts upstream of or within, IMP PMID:11274056 | involved in, IEA
- Npas1 (neuronal PAS domain protein 1): acts upstream of or within, IGI with Npas3 PMID:15347806 | involved in, IEA
- Npas3 (neuronal PAS domain protein 3): acts upstream of or within, IGI with Npas1 PMID:15347806 | involved in, IEA
- Nr3c1 (nuclear receptor subfamily 3, group C, member 1): acts upstream of or within, IGI with Crebrf PMID:23071095; IGI with Prl PMID:23071095
- Oxtr (oxytocin receptor): involved in, IDA PMID:25874674; IDA PMID:40934325; ISO; IEA
- Prl (prolactin): acts upstream of or within, IGI with Crebrf PMID:23071095; IGI with Nr3c1 PMID:23071095
- Pten (phosphatase and tensin homolog): involved in, IMP PMID:16675393

Genes annotated directly: involved in, ISO; IEA (4):
- Avp (arginine vasopressin)
- Avpr1a (arginine vasopressin receptor 1A)
- Oprk1 (opioid receptor, kappa 1)
- Oxt (oxytocin)

GO term: maternal behavior
Female behaviors associated with the care and rearing of offspring.
Identifier: GO:0042711
Synonyms: maternal behaviour
Parent terms: is a parental behavior
